# Coagulation

Organism: Rattus norvegicus
Source: SMPDB, Enrichment Map gene sets
Note: members projected from human orthologs

Genes (18):
Col1a1 F10 F12 F13a1 F13b F2 F3 F7 F8 F9 Fga Fgb Fgg Ggcx Klkb1 Plat Plg Vkorc1

Identifier: SMP0000586
